# dimethylglycine dehydrogenase deficiency

Organism: Rattus norvegicus
Source: Rat Genome Database disease ontology annotations
Evidence codes: ISO sequence orthology

An amino acid metabolic disorder that is characterized by a fish-like odor, chronic fatigue, and increased level of the muscle form of creatine kinase in serum and that has material basis in homozygous mutation in the DMGDH gene on chromosome 5q14.

Genes annotated directly (1):
- Dmgdh (dimethylglycine dehydrogenase): ISO from CTD; ISO from OMIM; ISO from ClinVar PMID:11231903

Identifier: DOID:0081446
Synonyms: DMG dehydrogenase deficiency; DMGDHD; DMGDH Deficiency; DMGDH-RELATED CONDITION
Parent terms: is a autosomal recessive disease; is a amino acid metabolic disorder
